# Autistic disorder

Organism: Rattus norvegicus
Source: miEAA, MNDR mature

microRNAs (2):
rno-miR-30d-5p rno-miR-181c-5p
